PMC7958140-13073 2021 859 MOESM15 ESM.xlsx-Two fold-Down 2 Fold At 48 Hours Ribosome Biogenesis And DNA Packaging
Homo sapiens, Enrichr library Rummagene signatures

Study: PMC7958140
Set type: gene sets mined from supplementary tables of open-access papers
Resource: https://rummagene.com/

Labelled down (77):
- AHCTF1 (AT-hook containing transcription factor 1)
- ALB (albumin)
- ANKRD39 (ankyrin repeat domain 39)
- ARF1 (ARF GTPase 1)
- BRPF1 (bromodomain and PHD finger containing 1)
- CDC6 (cell division cycle 6)
- CEBPZ (CCAAT enhancer binding protein zeta)
- CHAF1A (chromatin assembly factor 1 subunit A)
- DNAAF2 (dynein axonemal assembly factor 2)
- EMG1 (EMG1 N1-specific pseudouridine methyltransferase)
- FLT3 (fms related receptor tyrosine kinase 3)
- H2AC20 (H2A clustered histone 20)
- H2AC21 (H2A clustered histone 21)
- H2AX (H2A.X variant histone)
- H2AZ1 (H2A.Z variant histone 1)
- H2BC13 (H2B clustered histone 13)
- H2BC26 (H2B clustered histone 26)
- H3-3A (H3.3 histone A)
- H3-5 (H3.5 histone)
- H4C1 (H4 clustered histone 1)
- H4C11 (H4 clustered histone 11)
- H4C12 (H4 clustered histone 12)
- H4C13 (H4 clustered histone 13)
- H4C14 (H4 clustered histone 14)
- H4C15 (H4 clustered histone 15)
- H4C16 (H4 histone 16)
- H4C2 (H4 clustered histone 2)
- H4C3 (H4 clustered histone 3)
- H4C4 (H4 clustered histone 4)
- H4C5 (H4 clustered histone 5)
- H4C6 (H4 clustered histone 6)
- H4C8 (H4 clustered histone 8)
- H4C9 (H4 clustered histone 9)
- HEATR1 (HEAT repeat containing 1)
- HSPH1 (heat shock protein family H (Hsp110) member 1)
- IFRD1 (interferon related developmental regulator 1)
- KRT16 (keratin 16)
- KRT18 (keratin 18)
- KRT72 (keratin 72)
- KRT8 (keratin 8)
- KRT80 (keratin 80)
- MAK16 (MAK16 homolog)
- MBD1 (methyl-CpG binding domain protein 1)
- MKI67 (marker of proliferation Ki-67)
- MYBBP1A (MYB binding protein 1a)
- NOC2L (NOC2 like nucleolar associated transcriptional repressor)
- NOC3L (NOC3 like DNA replication regulator)
- NOP14 (NOP14 nucleolar protein)
- NOP56 (NOP56 ribonucleoprotein)
- NSA2 (NSA2 ribosome biogenesis factor)
- ODC1 (ornithine decarboxylase 1)
- PABPC4 (poly(A) binding protein cytoplasmic 4)
- PBK (PDZ binding kinase)
- PDCD11 (programmed cell death 11)
- PHIP (PHIP subunit of CUL4-Ring ligase complex)
- PPP1R16A (protein phosphatase 1 regulatory subunit 16A)
- QARS1 (glutaminyl-tRNA synthetase 1)
- RABEPK (Rab9 effector protein with kelch motifs)
- RIF1 (replication timing regulatory factor 1)
- RPF1 (ribosome production factor 1 homolog)
- RPS3 (ribosomal protein S3)
- RRP12 (ribosomal RNA processing 12 homolog)
- RRP7A (ribosomal RNA processing 7 homolog A)
- RRP7BP (ribosomal RNA processing 7 homolog B, pseudogene)
- SKA1 (spindle and kinetochore associated complex subunit 1)
- SLC39A14 (solute carrier family 39 member 14)
- SUN1 (Sad1 and UNC84 domain containing 1)
- TNFRSF12A (TNF receptor superfamily member 12A)
- TOP2A (DNA topoisomerase II alpha)
- TRIML2 (tripartite motif family like 2)
- UBXN2A (UBX domain protein 2A)
- UHRF1 (ubiquitin like with PHD and ring finger domains 1)
- URB2 (URB2 ribosome biogenesis homolog)
- UTP20 (UTP20 small subunit processome component)
- VIM (vimentin)
- WNK4 (WNK lysine deficient protein kinase 4)
- ZC3H10 (zinc finger CCCH-type containing 10)
